Organism: Homo sapiens
Source: Harmonizome dataset Reactome Pathways 2014
Set type: pathway

Genes (10):
- SV2C (synaptic vesicle glycoprotein 2C)
- SNAP25 (synaptosome associated protein 25)
- VAMP1 (vesicle associated membrane protein 1)
- SYT2 (synaptotagmin 2)
- SYT1 (synaptotagmin 1)
- VAMP2 (vesicle associated membrane protein 2)
- SV2A (synaptic vesicle glycoprotein 2A)
- STX1A (syntaxin 1A)
- STX1B (syntaxin 1B)
- SV2B (synaptic vesicle glycoprotein 2B)

Gene list: Neurotoxicity of clostridium toxins
Link: http://www.reactome.org/PathwayBrowser/#/R-HSA-168799
